Disease: primary hypertrophic osteoarthropathy
Species: Mus musculus
Database: Alliance of Genome Resources disease annotations
Description: A condition chiefly characterized by thickening of the skin of the head and distal extremities, deep folds and furrows of the skin of the forehead, cheeks, and scalp, SEBORRHEA; HYPERHIDROSIS; periostosis of the long bones, digital clubbing, and spadelike enlargement of the hands and feet. It is more prevalent in the male, and is usually first evident during adolescence. Inheritance is primarily autosomal recessive, but an autosomal dominant form exists.
Identifier: DOID:14283
Synonyms: clubbing of digits; COA; cranioosteoarthropathies; Cranioosteoarthropathy; Digital Clubbing, Isolated Congenital; hereditary acropachies
Parent terms: is a bone disease; is a syndrome; is a arthropathy; is a genetic disease
Evidence codes: IEA electronic annotation

Associated genes (2):
- Slco2a1 (solute carrier organic anion transporter family, member 2a1): implicated via orthology, IEA based on SLCO2A1 (Hsa)
- Hpgd (hydroxyprostaglandin dehydrogenase 15 (NAD)): implicated via orthology, IEA based on HPGD (Hsa)
